Organism: Homo sapiens
Source: Enrichr library Jensen COMPARTMENTS
Set type: proteins located in a subcellular compartment
Resource: http://compartments.jensenlab.org/

Genes (62):
- ABCD4 (ATP binding cassette subfamily D member 4)
- ACADM (acyl-CoA dehydrogenase medium chain)
- ACADVL (acyl-CoA dehydrogenase very long chain)
- ACOT2 (acyl-CoA thioesterase 2)
- ALDH1L2 (aldehyde dehydrogenase 1 family member L2)
- ATIC (5-aminoimidazole-4-carboxamide ribonucleotide formyltransferase/IMP cyclohydrolase)
- BPGM (bisphosphoglycerate mutase)
- CYP2E1 (cytochrome P450 family 2 subfamily E member 1)
- DECR1 (2,4-dienoyl-CoA reductase 1)
- DECR2 (2,4-dienoyl-CoA reductase 2)
- DHFR (dihydrofolate reductase)
- ECI1 (enoyl-CoA delta isomerase 1)
- EHHADH (enoyl-CoA hydratase and 3-hydroxyacyl CoA dehydrogenase)
- ENOPH1 (enolase-phosphatase 1)
- FABP3 (fatty acid binding protein 3)
- FANCD2 (FA complementation group D2)
- FGF19 (fibroblast growth factor 19)
- FOLR1 (folate receptor alpha)
- FTCD (formimidoyltransferase cyclodeaminase)
- GART (phosphoribosylglycinamide formyltransferase, phosphoribosylglycinamide synthetase, phosphoribosylaminoimidazole synthetase)
- GBE1 (1,4-alpha-glucan branching enzyme 1)
- HADH (hydroxyacyl-CoA dehydrogenase)
- HADHA (hydroxyacyl-CoA dehydrogenase trifunctional multienzyme complex subunit alpha)
- HADHB (hydroxyacyl-CoA dehydrogenase trifunctional multienzyme complex subunit beta)
- HEXA (hexosaminidase subunit alpha)
- HSD17B1 (hydroxysteroid 17-beta dehydrogenase 1)
- HSD17B2 (hydroxysteroid 17-beta dehydrogenase 2)
- HSPE1 (heat shock protein family E (Hsp10) member 1)
- IMMT (inner membrane mitochondrial protein)
- KYAT1 (kynurenine aminotransferase 1)
- LCLAT1 (lysocardiolipin acyltransferase 1)
- LMBRD1 (LMBR1 domain containing 1)
- MMAA (metabolism of cobalamin associated A)
- MMAB (metabolism of cobalamin associated B)
- MMACHC (metabolism of cobalamin associated C)
- MMADHC (metabolism of cobalamin associated D)
- MT-ND1 (mitochondrially encoded NADH dehydrogenase 1)
- MTHFD1 (methylenetetrahydrofolate dehydrogenase, cyclohydrolase and formyltetrahydrofolate synthetase 1)
- MTHFD1L (methylenetetrahydrofolate dehydrogenase (NADP+ dependent) 1 like)
- MTHFR (methylenetetrahydrofolate reductase)
- MTR (5-methyltetrahydrofolate-homocysteine methyltransferase)
- MTRR (5-methyltetrahydrofolate-homocysteine methyltransferase reductase)
- NDUFA10 (NADH:ubiquinone oxidoreductase subunit A10)
- PAICS (phosphoribosylaminoimidazole carboxylase and phosphoribosylaminoimidazolesuccinocarboxamide synthase)
- PEX5 (peroxisomal biogenesis factor 5)
- PGAM1 (phosphoglycerate mutase 1)
- PGAM2 (phosphoglycerate mutase 2)
- PHB1 (prohibitin 1)
- PLEKHB1 (pleckstrin homology domain containing B1)
- PRMT1 (protein arginine methyltransferase 1)
- RTCB (RNA 2',3'-cyclic phosphate and 5'-OH ligase)
- SHMT1 (serine hydroxymethyltransferase 1)
- SHMT2 (serine hydroxymethyltransferase 2)
- SIAE (sialic acid acetylesterase)
- SLC22A1 (solute carrier family 22 member 1)
- SLC46A1 (solute carrier family 46 member 1)
- SLC7A1 (solute carrier family 7 member 1)
- TAFAZZIN (tafazzin, phospholipid-lysophospholipid transacylase)
- TARDBP (TAR DNA binding protein)
- TSPAN1 (tetraspanin 1)
- UBC (ubiquitin C)
- VPS33B (VPS33B late endosome and lysosome associated)

Set: Mitochondrial fatty acid beta-oxidation multienzyme complex
